Gene list: STAT5A mouse
Species: Mus musculus
Database: Enrichr library TRRUST Transcription Factors 2019
Set type: curated targets of a transcription factor
Resource: https://www.grnpedia.org/trrust/

Genes (25):
- Ar (androgen receptor)
- Bcl2l1 (BCL2-like 1)
- Cdkn2b (cyclin dependent kinase inhibitor 2B)
- Clnk (cytokine-dependent hematopoietic cell linker)
- Csf2 (colony stimulating factor 2 (granulocyte-macrophage))
- Csf3 (colony stimulating factor 3 (granulocyte))
- Csn1s1 (casein alpha s1)
- Csn2 (casein beta)
- Dpagt1 (dolichyl-phosphate N-acetylglucosaminephosphotransferase 1)
- Dpf3 (double PHD fingers 3)
- Epor (erythropoietin receptor)
- Fam89b (family with sequence similarity 89, member B)
- Grb10 (growth factor receptor bound protein 10)
- Il10 (interleukin 10)
- Il2ra (interleukin 2 receptor, alpha chain)
- Il9 (interleukin 9)
- Mir21a (microRNA 21a)
- Psap (prosaposin)
- Nr3c1 (nuclear receptor subfamily 3, group C, member 1)
- Pck1 (phosphoenolpyruvate carboxykinase 1, cytosolic)
- Pdk4 (pyruvate dehydrogenase kinase, isoenzyme 4)
- Prf1 (perforin 1 (pore forming protein))
- Sftpb (surfactant associated protein B)
- Socs2 (suppressor of cytokine signaling 2)
- Socs3 (suppressor of cytokine signaling 3)
